heat sensitivity: normal (magnesium dichloride)
Saccharomyces cerevisiae S288C, Saccharomyces Genome Database phenotype annotations

Parent terms: is a heat sensitivity: normal

Genes whose perturbation gives this phenotype (1):
- STT4 (1-phosphatidylinositol 4-kinase STT4): conditional, classical genetics, elevated temperature (37°C) PMID:1538690
